Gene list: PMC6395781 F1
Species: Homo sapiens
Database: Enrichr library PFOCR Pathways 2023
Study: PMC6395781
Set type: genes read from a pathway figure of a published paper
Resource: https://pfocr.wikipathways.org/

Genes (10):
B3GALNT2, B4GAT1, FKRP, FKTN, POMGNT1, POMGNT2, POMK, POMT1, POMT2, RXYLT1
